Organism: Homo sapiens
Source: Harmonizome dataset HPO Gene-Disease Associations
Set type: phenotype
Association: gene-phenotype associations by mapping disease genes to disease phenotypes
Measurement: association by data aggregation

Genes (11):
ASCC1, CTHRC1, FH, KIT, MSR1, PDGFRA, RHBDF2, SDHA, SDHB, SDHC, STK11

Gene set: neoplasm of head and neck
Link: http://compbio.charite.de/hpoweb/showterm?id=HP:0012288
